Disease: inflammatory bowel disease 1
Species: Mus musculus
Database: Alliance of Genome Resources disease annotations
Description: An inflammatory bowel disease that has material basis in mutations in the NOD2 gene on chromosome 16q12.1.
Identifier: DOID:0110892
Synonyms: IBD1
Parent terms: is a monogenic disease; is a inflammatory bowel disease
Evidence codes: TAS traceable author statement

Associated genes (1):
- Nod2 (nucleotide-binding oligomerization domain containing 2): implicated, TAS (Nod2<tm1Mka>) PMID:15692052
